Gene set: HP_TICS
Species: Homo sapiens
Database: MSigDB 2026.2.Hs, Human Phenotype Ontology
Description: Tics. Repeated, individually recognizable, intermittent movements or movement fragments that are almost always briefly suppressible and are usually associated with awareness of an urge to perform the movement. [PMID:20589866]
Exact source: HP:0100033

Members (33):
- PUF60 (poly(U) binding splicing factor 60)
- KDM6B (lysine demethylase 6B)
- GNB1 (G protein subunit beta 1)
- GATAD2B (GATA zinc finger domain containing 2B)
- GRIA1 (glutamate ionotropic receptor AMPA type subunit 1)
- PTCHD1 (patched domain containing 1)
- UBR5 (ubiquitin protein ligase E3 component n-recognin 5)
- SLITRK1 (SLIT and NTRK like family member 1)
- FRYL (FRY like transcription coactivator)
- POGZ (pogo transposable element derived with ZNF domain)
- KCNN2 (potassium calcium-activated channel subfamily N member 2)
- ACBD6 (acyl-CoA binding domain containing 6)
- PPP2R5C (protein phosphatase 2 regulatory subunit B'gamma)
- BCR (BCR activator of RhoGEF and GTPase)
- MAPK1 (mitogen-activated protein kinase 1)
- CEP152 (centrosomal protein 152)
- NAV3 (neuron navigator 3)
- ARID2 (AT-rich interaction domain 2)
- VPS13A (vacuolar protein sorting 13 homolog A)
- MOCS3 (molybdenum cofactor synthesis 3)
- CHD8 (chromodomain helicase DNA binding protein 8)
- KMT5B (lysine methyltransferase 5B)
- COASY (Coenzyme A synthase)
- EMC10 (ER membrane protein complex subunit 10)
- SLITRK2 (SLIT and NTRK like family member 2)
- PANK2 (pantothenate kinase 2)
- PDGFB (platelet derived growth factor subunit B)
- ZSWIM6 (zinc finger SWIM-type containing 6)
- HDC (histidine decarboxylase)
- ZBTB20 (zinc finger and BTB domain containing 20)
- HNRNPC (heterogeneous nuclear ribonucleoprotein C)
- SPTBN1 (spectrin beta, non-erythrocytic 1)
- CRKL (CRK like proto-oncogene, adaptor protein)
